Compound: quetiapine
Species: Rattus norvegicus
Database: DrugCentral

Targets (8):
- Slc6a2 (solute carrier family 6 member 2): pKi 6.17; transporter
- Pgrmc1 (progesterone receptor membrane component 1): pKi 5.936; membrane receptor
- Adra1b (adrenoceptor alpha 1B): pKi 7.866; gpcr
- Htr1a (5-hydroxytryptamine receptor 1A): pKi 6.64; gpcr
- Hrh1 (histamine receptor H 1): pIC50 7.4; gpcr
- Drd2 (dopamine receptor D2): pKi 6.74; gpcr
- Adra1a (adrenoceptor alpha 1A): pIC50 7.06; gpcr
- Htr2a (5-hydroxytryptamine receptor 2A): pKi 6.66; gpcr
